# ZNF322 (zinc finger protein 322)

Organism: Homo sapiens
Source: ChEA3 tissue library, hematopoietic
Content: genes co-expressed with the factor in samples of this tissue

Co-expressed genes (300):
AP000949.1, RP11-376N17.4, RPS2P41, RP4-581F12.1, RP11-815J4.6, RP11-491H9.3, TGFB3, DDX55P1, IGBP1P5, HNRNPA1L2, AL135791.1, SLF2, JKAMPP1, SUMO2P10, SUMO2P1, IGHV7-81, GSAP, RP11-95J11.1, PAOX, H2AZP3, CTBP2P5, ZKSCAN1, AP000580.1, LARP4, LSM12P1,
RP11-886H22.1, AGER, RP11-216L13.16, ACTN4P1, MTNAP1, GLUD2, RAB3GAP1, GAS2L2, RRM2B, RP11-393I2.2, RAB9B, RP11-178L8.1, ERCC8, FXR1, ANAPC10, MPP2, CCDC184, MED28P8, RP11-561N12.5, RP11-463C8.4, RP1-121G13.3, SETP6, AP000354.2, SUDS3, OR13D1,
GNG3, RP11-142L1.3, RP11-474D14.2, ANKRD17, RP11-848G14.2, AC009961.2, AK2P2, THAP3, BTNL2, MOB3B, VANGL2, NFRKB, ZNF608, EIF1P6, SLC39A1, RPS12P20, LRRC17, CTD-2012J19.1, TEKTIP1, RP11-798K23.3, EEF1A1P20, COX6CP16, RP11-624D20.1, RP11-1305N21.3, AL513412.1,
TAS2R20, CYP4F32P, TTPAL, SEPTIN11, PHF12, RP11-496H1.1, AQP5, TRIP6, IL13, RPS3P2, OVOL3, PHF23, KIF13A, COL6A5, RP11-182I10.1, FLYWCH1, C18orf63, GAPDHP62, BUB1, UBE2V2P3, ZNF827, RP11-1029M24.4, SPATS2, ZNF180, XYLB,
ANAPC1, BATF, RP11-1E1.2, DDX24, ZNF638, RPL7AP3, CNNM4, FNDC9, KRTDAP, RRAGC, RP11-8H2.1, ZC3H6, MORN4, AIFM1, SLC35E2B, XRCC5, EPCAM, HNRNPA1P52, SPR, TET1, ARCN1, GLYATL1P4, TRMT1L, MORC3, API5P1,
MRPS6P2, AC018867.1, CTD-2140B24.4, HNRNPF, UBE2V2, RP11-708L7.7, ZNF577, LRTM3, KCNV2, ZNF750, CCDC144A, HPDL, RARRES1, PRSS12, XPR1, COA5, HSPE1P3, SLC25A15, CMYA5, SCUBE3, MATR3, MAOA, ACAT2, LCA5, PTP4A1P6,
AC002398.9, PCMTD2, CELSR2, C1QTNF3, PIGK, PLPP6, PAXIP1, MRPS18CP4, CD46, SERBP1P5, SMC1B, QTRT1P1, CHST10, HECTD2, NADK2, HCN3, KIAA1191, MTND5P18, RP11-435O11.5, RUVBL1, HSD17B4, RP11-457K10.2, PGPEP1L, RP11-822E23.6, ALMS1P1,
TMEM131, CTAGE1, CANX, PDCL3P1, ZNF23, RPL7P22, LRRN3, OR2X1P, SRSF1, GTF2A1, RNF170, MUC1, TOX4P1, ADAM1A, AQR, DAXX, POLR1H, PRKAR1A, NR3C2, ZNF232, ZNF746, KCTD9P1, MTCO2P20, EIF3A, USP37,
PSAT1, ZBTB9, CFAP20, ZNF248, USP48, ZXDB, TSSK3, UBE2D3, CDC42P3, RP1-128M12.3, SERBP1, TPRKBP2, RP11-108A14.2, MTOR, ZNF311, STYK1, CEP120, GAPDHP56, MT1P3, ZNF692, RP11-793H13.12, AC002543.2, CCDC18, PLCL2, C4orf17,
RP11-692M12.5, OR3D1P, RP11-312P21.2, COG5, NCOR1, PAK5, AP003419.11, CTD-2353N24.1, MT2P1, USP39, KAT6B, CTB-75G16.1, PCBP2P1, HMGN1P20, ZNF79, MTFR1, CTD-2010I16.1, PCDHA11, BAZ1B, TRBV10-2, LARP1, NPM1, ATP7A, SLC30A9, AADACL2,
EMC7, PFN1P2, DESI2, RP11-164C12.1, CHUK, ARIH1, VPREB3, SPTA1, SENP1, HNRNPA2B1, DLD, RP3-334F4.2, EIF3EP1, MBOAT2, RP11-476C8.2, ADCYAP1R1, C2CD5, ASNSD1, SEC23IP, TMEM132E, PAICS, IFT70B, RPP30, RUMY4, C1orf53,
EXO1, ACSM6, CRBN, DNASE1L2, TM9SF3, SPATA21, USP9YP3, ALDH3A2, MTND4P32, ABCA4, RP11-96L14.8, MTCO1P20, RP11-126D17.1, STYX, RP11-255H23.5, G3BP1, IPO7, CCNG2, PPIA, H4C10P, AGAP1, CLCN3, RP11-102D18.1, JKAMP, YWHAG
